Term: ICD10:E5
Species: Homo sapiens
Database: DISEASES (Jensen lab), knowledge channel; confidence from 1 to 5

Genes annotated directly (1):
- TCN2 (transcobalamin 2): confidence 5, MedlinePlus
